MAP3K14 (Homo sapiens): relations recorded in MSigDB transcription factor motif sets

MAP3K14 has its expression controlled by LEF1; LMO2; TCF3.